Organism: Homo sapiens
Source: DGIdb

Targets (8):
- DRD1 (dopamine receptor D1): DTC
- DRD2 (dopamine receptor D2): TTD
- HTR1B (5-hydroxytryptamine receptor 1B): agonist; GuideToPharmacology, TdgClinicalTrial
- HTR1D (5-hydroxytryptamine receptor 1D): agonist; ChEMBL, GuideToPharmacology, TEND, TdgClinicalTrial
- HTR1E (5-hydroxytryptamine receptor 1E): agonist; GuideToPharmacology
- HTR1F (5-hydroxytryptamine receptor 1F): agonist; GuideToPharmacology
- HTR7 (5-hydroxytryptamine receptor 7): inhibitor; GuideToPharmacology
- MAPT (microtubule associated protein tau): DTC

Compound: DIHYDROERGOTAMINE MESYLATE
